Organism: Homo sapiens
Source: miEAA, miRPathDB GO Biological process mature

microRNAs (6):
hsa-miR-550a-3p, hsa-miR-9-3p, hsa-miR-744-5p, hsa-miR-210-3p, hsa-miR-5003-5p, hsa-miR-214-3p

microRNA set: outer ear morphogenesis
